ZNF551 (zinc finger protein 551)
Homo sapiens, ChEA3 tissue library, fibroblast

Content: genes co-expressed with the factor in samples of this tissue

Co-expressed genes (300):
KLHL6, RASGEF1A, ZNF626, CECR2, ZNF850, MCF2L2, GCNT2, ZNF121, FAM169A, RAB11FIP4, STAG3L3, GABRB3, NANOG, ZFP42, IGF2BP1, CXADR, LIN28A, ADD2, LIN28B, ZNF587, TRIM71, SINHCAF, CORO2A, WNK3, ZNF724,
CARHSP1, RPS20P22, TET1, ZNF525, JARID2, ZNF37A, SALL2, ADGRV1, SALL4, FHIP1A, ACVR2B, F11R, GRID2, USP44, PSMD7P1, RPL23P4, ESRP1, P2RY1, RP11-255H23.2, LCK, ZNF620, RPL5P20, LRRC37A9P, AC006509.4, CIB2,
DCP2, AP000797.2, PATJ, TC2N, SFXN2, SLC22A20P, CCDC88C, AASS, BPHL, MDN1, OR13I1P, POU2F1, SACK1F, CTA-246H3.11, EPB41L4B, ZNF678, UGT8, BEND4, NLN, RPL5P7, BNIP3P9, VWDE, IGBP1P1, AIF1L, RBM28,
MYCN, ARFGEF3, ZNF8, FZD3, TUNAR, LRRC74B, PIM2, JMJD1C, SLC2A14, ARID3B, IL17RD, RBM47, JADE1, VASH2, CRIPTO, FHDC1, SEPHS1, NLRP2, RP4-613B23.5, DLEU1, MATK, SORL1, KIF21B, GRK3, CRIP3,
KDM6A, MTCO1P15, CAMKV, PHC1, TRIM24, POLR3G, ATCAY, MYO5C, KDF1, L1TD1, RP11-368M16.6, CHD7, VRTN, N4BP3, ZNF714, BPTF, STRBP, CD24, KLHL23, NUFIP2, ZNF732, G3BP1, SIGLEC14, PRKCQ, DNAJC14,
FGFR2, M1AP, NR6A1, BAZ2A, PHLPP1, CBX2, HTR7, CGNL1, TICRR, GJC1, SLFN13, PROM1, IGF2BP3, IQGAP2, MAL2, MBTD1, SMYD4, KNOP1, TUBB2B, ETFBKMT, PLA2G3, ALMS1, MTFMT, TSSC2, POLN,
SEMA6A, RIMS4, PHF21A, NKAIN1, SET, ELAVL2, ANAPC1, RP5-862P8.2, USP9X, PDP2, PROKR1, EPHA1, DENND1C, ZNF788P, PPP1CC, KLKB1, ZNF462, TTC9, ABI2, USP28, NUP155, RP11-113C12.2, PLEKHG6, STK26, SIGLEC11,
TRA2B, AP1M2, VNN2, ZNF43, GLDC, DHTKD1, DDX42, LMBR1L, PREX2, TMEM125, TTYH1, LIG3, PAWR, XRCC2, PCDH11X, CCNB1IP1, PTCD3, PRKX, GPRIN2, SYNE2, TEX15, GULP1, ZBTB39, KLHDC7A, HELLS,
CACNA1B, LRBA, PAIP2B, RCC2, N4BP2, ADIPOQ, TMEM151B, PDE7A, ZNF826P, ADCY2, ZMYND8, COBL, SNRPN, ZNF107, ZNF431, GINS1, SLC7A3, FUBP1, SYT6, LRIG2, HSP90AB1, PPP1R16B, PHF21B, TERF1, ZNF519,
IGSF21, MED12L, NUP205, CBLC, MIS18BP1, ZNF681, KNTC1, LRRN1, NASP, RP11-313J2.1, NPM1, FNBP1L, ARHGAP19, PLEKHH1, RFWD3, MRPL30, RIF1, KCNG3, TYRO3, GNG4, ZNF814, KCNK5, TPGS1, TENT5B, TDRP,
GRB7, LRRC8B, CHML, CHST4, MAP7, ENTREP1, IGDCC3, PAICS, DUSP16, SOX13, AFDN, SCG3, CNMD, PSIP1, RIMS3, FGFBP3, PLEKHG4B, HOOK1, HMGB3, DEPDC1B, CHST6, DNA2, ZNF93, TAF4B, MAPKAPK5,
ZNF738, DGKK, WSCD1, SMARCC1, NSD1, MAP3K9, XRCC5, RBM15, LRATD2, PRSS45P, PLCXD1, DNMT3B, HSPD1, ZNF829, PPM1H, ZC3H12D, VPS37B, SYT13, ATF7IP, HMGCR, PIF1, NPY6RP, SMG1P1, H1-3, RESF1
